Organism: Homo sapiens
Source: miEAA, miRTarBase mature

microRNAs (30):
hsa-miR-548o-3p hsa-miR-874-3p hsa-miR-1323 hsa-miR-4677-3p hsa-miR-4272 hsa-miR-144-3p hsa-miR-26b-5p hsa-miR-8061 hsa-miR-7515 hsa-miR-3157-3p hsa-miR-3179 hsa-miR-604 hsa-miR-6864-5p hsa-miR-106b-5p hsa-miR-6757-5p hsa-miR-190a-5p hsa-miR-93-3p hsa-miR-190b-5p hsa-miR-93-5p hsa-miR-4760-5p hsa-miR-376a-5p hsa-miR-4764-5p hsa-miR-3173-5p hsa-miR-6799-3p hsa-miR-647
hsa-miR-335-5p hsa-miR-129-5p hsa-miR-146b-3p hsa-miR-7976 hsa-miR-4693-3p

microRNA set: DAB2
